Organism: Homo sapiens
Source: Harmonizome dataset CTD Gene-Chemical Interactions
Set type: chemical
Association: gene-chemical associations by manual literature curation
Measurement: association by literature curation

Genes (94):
- CACYBP (calcyclin binding protein)
- TNFSF10 (TNF superfamily member 10)
- CHRNA7 (cholinergic receptor nicotinic alpha 7 subunit)
- ABCB1 (ATP binding cassette subfamily B member 1)
- CTNNB1 (catenin beta 1)
- NFE2L2 (NFE2 like bZIP transcription factor 2)
- DNMT1 (DNA methyltransferase 1)
- NR3C1 (nuclear receptor subfamily 3 group C member 1)
- TF (transferrin)
- CREBBP (CREB binding lysine acetyltransferase)
- MAPK1 (mitogen-activated protein kinase 1)
- NME1 (NME/NM23 nucleoside diphosphate kinase 1)
- PGR (progesterone receptor)
- CHRNB2 (cholinergic receptor nicotinic beta 2 subunit)
- PRDX6 (peroxiredoxin 6)
- AANAT (aralkylamine N-acetyltransferase)
- RBL2 (RB transcriptional corepressor like 2)
- BBC3 (BCL2 binding component 3)
- CLNS1A (chloride nucleotide-sensitive channel 1A)
- GLO1 (glyoxalase I)
- MAPK7 (mitogen-activated protein kinase 7)
- SLC19A1 (solute carrier family 19 member 1)
- PCBP1 (poly(rC) binding protein 1)
- MESD (mesoderm development LRP chaperone)
- BCL2 (BCL2 apoptosis regulator)
- IGF1 (insulin like growth factor 1)
- ALDOA (aldolase, fructose-bisphosphate A)
- TP53 (tumor protein p53)
- CASP10 (caspase 10)
- NFKB1 (nuclear factor kappa B subunit 1)
- CASP3 (caspase 3)
- RB1 (RB transcriptional corepressor 1)
- PRKG1 (protein kinase cGMP-dependent 1)
- MAPT (microtubule associated protein tau)
- SOD1 (superoxide dismutase 1)
- DDX17 (DEAD-box helicase 17)
- ESR1 (estrogen receptor 1)
- PRDX5 (peroxiredoxin 5)
- DAB2 (DAB adaptor protein 2)
- PPP2CA (protein phosphatase 2 catalytic subunit alpha)
- POLR2A (RNA polymerase II subunit A)
- RBL1 (RB transcriptional corepressor like 1)
- IL1B (interleukin 1 beta)
- RAF1 (Raf-1 proto-oncogene, serine/threonine kinase)
- BAX (BCL2 associated X, apoptosis regulator)
- ATP5F1D (ATP synthase F1 subunit delta)
- TXN (thioredoxin)
- COMT (catechol-O-methyltransferase)
- ATP5F1A (ATP synthase F1 subunit alpha)
- GSK3B (glycogen synthase kinase 3 beta)
- FOXO3 (forkhead box O3)
- NR1I2 (nuclear receptor subfamily 1 group I member 2)
- PPP2R1A (protein phosphatase 2 scaffold subunit Aalpha)
- JAK2 (Janus kinase 2)
- PTGS2 (prostaglandin-endoperoxide synthase 2)
- RPS12 (ribosomal protein S12)
- ARHGEF17 (Rho guanine nucleotide exchange factor 17)
- PPIA (peptidylprolyl isomerase A)
- RXRA (retinoid X receptor alpha)
- CYP3A4 (cytochrome P450 family 3 subfamily A member 4)
- NCOR1 (nuclear receptor corepressor 1)
- ALDH1L1 (aldehyde dehydrogenase 1 family member L1)
- DSTN (destrin, actin depolymerizing factor)
- RARA (retinoic acid receptor alpha)
- NCOR2 (nuclear receptor corepressor 2)
- TNF (tumor necrosis factor)
- SEMG1 (semenogelin 1)
- SOD2 (superoxide dismutase 2)
- CASP8 (caspase 8)
- RELA (RELA proto-oncogene, NF-kB subunit)
- MYH7 (myosin heavy chain 7)
- JUN (Jun proto-oncogene, AP-1 transcription factor subunit)
- PARP1 (poly(ADP-ribose) polymerase 1)
- CFL1 (cofilin 1)
- CASP9 (caspase 9)
- FOS (Fos proto-oncogene, AP-1 transcription factor subunit)
- VDR (vitamin D receptor)
- NANS (N-acetylneuraminate synthase)
- MED1 (mediator complex subunit 1)
- FGFR4 (fibroblast growth factor receptor 4)
- CREB1 (cAMP responsive element binding protein 1)
- ELN (elastin)
- PPP1CA (protein phosphatase 1 catalytic subunit alpha)
- PPARA (peroxisome proliferator activated receptor alpha)
- NGF (nerve growth factor)
- MAPK3 (mitogen-activated protein kinase 3)
- AKT1 (AKT serine/threonine kinase 1)
- PCMT1 (protein-L-isoaspartate (D-aspartate) O-methyltransferase)
- PGAM1 (phosphoglycerate mutase 1)
- PDX1 (pancreatic and duodenal homeobox 1)
- CASP7 (caspase 7)
- HSPB1 (heat shock protein family B (small) member 1)
- CHCHD3 (coiled-coil-helix-coiled-coil-helix domain containing 3)
- CFTR (CF transmembrane conductance regulator)

Gene list: Okadaic Acid
A polycyclic ether that has formula C44H68O13. (Chemical Entities of Biological Interest Ontology, CHEBI_44658)
Link: http://ctdbase.org/detail.go?type=chem&acc=D019319
